Hypotrichosis simplex
Homo sapiens, Enrichr library Rare Diseases GeneRIF ARCHS4 Predictions

Set type: genes associated with a disease
Resource: https://www.ncbi.nlm.nih.gov/gene/about-generif

Genes (200):
PGLYRP4 GJB2 SNRPD2 PLA2G2F RPS27A SEM1 PI3 KRT71 WFDC5 SMIM26 RPS27L POF1B TMA7 SEC14L6 KRTAP16-1 IL36RN LCE1C NDUFC1 KRTAP4-7 LCE1E KLK7 PRR9 RP4-613B23.5 RPL36 SCEL
NOP10 NBEAL1 LGALS7 DSC3 NDUFB1 BPIFC ATP5MG ALOX12B ATP5MJ NDUFB3 ALOXE3 KRTAP9-3 SLIRP ATP5MF CALML5 KRT31 S100A7A ZNF750 TP63 SBSN PERP ELOB DEFB4A CTC-518B2.8 SNRPB2
KPRP SNRPG LCE1A SF3B6 IVL HMGN2P4 IFFO2 KRT16 PSORS1C2 TMEM258 PCLAF SPRR2B KRT77 SNRPD1 LCE2B NDUFA1 SPRR1B TCHH ATP6V1C2 LCE2C RPS28 CALML3 MICOS10 LSM3 PM20D1
GRHL3 KRT85 ATP5MK NDUFB4 RPL36A KRT2 TGM1 ROMO1 DSG1 SPRR2E COX7A2 LYPD5 CWH43 RPL41 FLG2 ELOVL3 AADACL3 PET100 KRT33B IL37 NDUFA12 ABCA12 KRT6A UBL5 PKP3
AWAT2 CASP14 RPL23A SERPINB13 LCE2D RPL35A DCD LY6D KLK10 DSG3 UQCRB RPLP1 SPRR2G PLA2G4F RPL9 ATP5F1E SACK1C VSIG8 LSM5 KRT14 COXFA4 KRT25 RPS13 FLG RPL34
GLTP RPL7 SNRPF COX6C KPLCE LY6G6C RP1-20N18.10 PNLIPRP3 LCE6A DSC1 FOXN1 ALDH3B2 PLA2G4D HSPE1 PGLYRP3 SPRR1A KRT10 SPINK5 KRT6C SPRR4 LGALS7B KRT27 RPL31 RPS27 CST6
KRTDAP TINCR MRPL33 KRTAP1-1 GSDMA RPS14 LCE1B BNIPL POMP RPL39 DSP ASPRV1 KRT83 TIMM8B SERPINB12 KRT6B LYPD3 COX7B S100A7 CERS3 UQCR10 DMKN LORICRIN DGAT2L6 LCE2A
PLA2G4E PKP1 PSAPL1 DUOXA1 NCCRP1 EPHX3 SERPINA12 CAPNS2 TOMM7 LCE1F KRT35 TPRKB SULT2B1 RBX1 TRIM29 RBIS MRPS18C GJB6 COMMD6 RPS29 TXNDC17 KRT79 KRT1 MMACHC COX7C
